Organism: Rattus norvegicus
Source: Alliance of Genome Resources disease annotations
Evidence codes: IEA electronic annotation

Associated genes (1):
- Clu (clusterin): marker via orthology, IEA based on CLU (Hsa)

Disease: nasal cavity adenocarcinoma
A nasal cavity carcinoma that derives from epithelial cells of glandular origin.
Identifier: DOID:4930
Synonyms: adenocarcinoma of nasal cavity; adenocarcinoma of the nasal cavity
Parent terms: is a adenocarcinoma; is a nasal cavity carcinoma
